C6orf47 (Homo sapiens): relations recorded in curated interaction databases

C6orf47 interacts with ACP2 (BioGRID) [PMID 33961781]; ATP2A1 (BioGRID) [PMID 34079125]; C5AR1 (BioGRID) [PMID 33961781]; DNAJB6 (BioGRID) [PMID 35271311]; ENO2 (IntAct/BioGRID/HPRD) [PMID 16169070]; FGFR3 (BioGRID/HPRD) [PMID 14667819]; FPR2 (IntAct/BioGRID) [PMID 28514442]; HSD17B11 (BioGRID) [PMID 34079125]; HTR2C (IntAct/BioGRID) [PMID 28514442, 33961781]; MAD2L1 (BioGRID) [PMID 33961781]; MEST (IntAct/BioGRID) [PMID 32296183]; OTULINL (BioGRID) [PMID 31056421]; RAB5C (BioGRID) [PMID 34079125]; RABAC1 (IntAct/BioGRID) [PMID 32296183]; RBM17 (IntAct) [PMID 37219487]; REEP5 (BioGRID) [PMID 34079125]; RTN4 (BioGRID) [PMID 35271311]; RUSF1 (BioGRID) [PMID 33961781]; SEC61B (BioGRID) [PMID 34079125]; SEC62 (BioGRID) [PMID 33961781, 34079125]; SELENOK (IntAct/BioGRID) [PMID 32296183]; TACR3 (BioGRID) [PMID 33961781]; VAPA (BioGRID) [PMID 35271311]; VAPB (BioGRID) [PMID 35271311].